# cd164

Organism: Homo sapiens
Source: Harmonizome dataset GeneRIF Biological Term Annotations
Set type: biological term
Association: gene-biological term associations from literature-supported statements describing functions of genes
Measurement: association by literature curation

CD164 molecule, sialomucin. Sialomucins are a heterogeneous group of secreted or membrane-associated mucins that appear to play 2 key but opposing roles in vivo: first as cytoprotective or antiadhesive agents, and second as adhesion receptors. CD164 is a type I integral transmembrane sialomucin that functions as an adhesion receptor (Watt et al., 1998 [PubMed 9680353]; Forde et al., 2007 [PubMed 17077324]).[supplied by OMIM, Aug 2008] (NCBI Entrez Gene Database, 8763)

Genes (7):
ANPEP, CD164, CXCL12, CXCR4, LAMP1, MIR219A1, PROM1
